Relations of Homo sapiens SNORD88B in curated interaction databases, through Pathway Commons

SNORD88B interacts with HNRNPH1 (BioGRID) [PMID 26760575]; SIRT7 (BioGRID) [PMID 26867678].